Curated Gene Ontology annotations of one organism
Evidence codes: ISS sequence or structural similarity

protein homodimerization activity (molecular function, GO:0042803)
- hemF (Oxygen-dependent coproporphyrinogen-III oxidase): enables, ISS

Organism: Thioalkalivibrio sulfidiphilus HL-EbGr7
